# GDP binding

Organism: Xenopus tropicalis
Source: Gene Ontology annotations
Aspect: molecular function
Evidence codes: IBA biological aspect of ancestor; IEA electronic annotation; ISS sequence or structural similarity

Binding to GDP, guanosine 5'-diphosphate.

Genes annotated directly (4):
- rasef (RAS and EF-hand domain containing): enables, IBA
- rhot2 (ras homolog family member T2): enables, ISS
- rragc (Ras related GTP binding C): enables, IEA
- rragd (Ras related GTP binding D): enables, IEA

Identifier: GO:0019003
Parent terms: is a guanyl ribonucleotide binding; is a anion binding
